# SMU1

Organism: Homo sapiens
Source: miEAA, NPInter mature

microRNAs (9):
- hsa-miR-142-3p
- hsa-miR-28-3p
- hsa-miR-302c-3p
- hsa-miR-30c-2-3p
- hsa-miR-340-3p
- hsa-miR-493-3p
- hsa-miR-548m
- hsa-miR-561-3p
- hsa-miR-708-3p
